# marginal zone b cell differentiation

Organism: Homo sapiens
Source: Harmonizome dataset GO Biological Process Annotations 2015
Set type: biological process

The process in which a B cell in the spleen acquires the specialized features of a marginal zone B cell. Marginal zone B cells are localized in a distinct anatomical region of the spleen that represents the major antigen-filtering and scavenging area (by specialized macrophages resident there). It appears that they are preselected to express a BCR repertoire similar to B-1 B cells, biased toward bacterial cell wall constituents and senescent self-components (such as oxidized LDL). (Gene Ontology, GO_0002315)

Genes (2):
BCL3, PTK2B

Link: http://amigo.geneontology.org/amigo/term/GO:0002315
